Organism: Homo sapiens
Source: Enrichr library Rare Diseases AutoRIF ARCHS4 Predictions
Set type: genes associated with a disease
Resource: https://amp.pharm.mssm.edu/geneshot/

Genes (200):
ANXA11, DNM2, ELF4, MYH9, ATRN, TMBIM1, OSGIN1, AKT1, CERS2, LAMP1, NDST1, SNX9, MINK1, ANO6, PCK2, ZDHHC5, CAPNS1, ANKRD52, FCGRT, SBNO2, KHNYN, LASP1, MAN2B1, UBE2Z, APH1A,
GRN, SQOR, ZC3H12A, WDR1, EPOP, TLN1, SLC39A14, CFB, NACC1, IL13RA1, SLC12A4, GNS, ABCC1, TMEM63B, PPP6R1, PLEKHM2, BAG6, PFKFB3, WDR81, NELFB, GAK, TMEM259, HDLBP, CMTR1, PPIF,
CALR, SELENOP, INTS1, NOMO1, AKT1S1, BLTP2, XAB2, NUCB1, LRRC59, DLST, GCN1, IRAK1, MOGS, SEC16A, ANAPC2, SPHK1, TMEM127, CENPB, ACTN4, EIF4G1, SLC4A2, TFE3, BCL3, SPSB1, PIEZO1,
RAB5C, CTSZ, IER3, TRIP10, ANPEP, MGAT1, RUSF1, SMG5, GAA, ARHGEF2, CLPTM1, ARHGEF11, TBC1D2B, GNB2, ADIPOR2, PLXNB2, TAOK2, CHMP4B, KIAA2013, TM9SF4, REXO1, COPG1, SZRD1, PRRC2A, FAM120A,
RNF19B, PHRF1, GANAB, U2AF2, SEC61A1, PPARD, CANT1, FBRS, CLUH, NINJ1, PACSIN2, UPF1, MGAT4B, NIBAN2, PTPN23, MYO1D, SEPTIN9, CEBPB, FOSL2, ATXN2L, INPPL1, SUPT6H, HMGXB3, SLC16A3, HEXB,
EHD1, LRP10, CTSD, DOT1L, TBC1D9B, TOM1, SDF4, AP1B1, ISY1-RAB43, OGFR, MAFG, STEAP3, GALNT2, P4HB, CTSA, NOMO2, RPS6KA4, INF2, LMNA, NFKB2, SURF4, MAPKAPK2, PLCB3, GLUD1, PTBP1,
CLCN7, ZNF865, AGPAT3, TGOLN2, GRINA, ABCD1, TMEM214, TNIP1, KDM5C, NOP9, SLC27A4, MYO9B, PI4K2A, TJP2, HNRNPUL1, TRIM25, PRKCSH, TPCN1, SCAF1, TPD52L2, TNS3, KLF16, RRBP1, ICAM1, SQSTM1,
TICAM1, FLII, NECTIN2, CCDC71, MMP14, MYO1C, ERF, PIM3, CHPF2, NFE2L1, METRNL, PCNX3, RAB35, MYO1E, SLC39A7, FURIN, PXDC1, SLC38A10, PNPLA6, NAGLU, SRC, BAX, USF2, MAFK, ATP1A1

Set: Hyperparathyroidism primary
